# BL1780 (C21orf7)

Organism: Homo sapiens
Source: Harmonizome dataset NURSA Protein Complexes
Set type: protein complex
Association: protein-protein complex associations by identification of protein in complex recovered using IP-MS
Measurement: protein complex by immuno-precipitation followed by mass spectrometry

Genes (246):
EIF2S1, HSPB1, KARS1, PARP1, CCDC124, CCT4, SMC4, ILF3, RPL23A, MAP3K7, RPL8, RBBP4, PEBP1, KPNB1, STK25, RPL7, SF3B3, GTF2I, NSUN5, RPS3, NUDCD3, MYL6B, EIF2S3, NACC1, PPIA,
WDR82, CAPZA2, SF3B4, ACTB, RPS8, NUDC, SNRPD2, CFL1, DCP1A, DNM1L, TAB2, LMNA, CDR2L, ATP1B1, TRIM25, RFC2, RPSA, SFPQ, EPCAM, UXT, RAB3IL1, VIM, ARCN1, DDX5, SERPINH1,
CDR2, HSP90AA1, HNRNPA3, RAB10, PDIA6, HDAC1, ZBTB16, RPA1, SEC13, RPS10, HSPA1A, RPS7, ARL1, HSPA8, GIGYF2, PDS5A, BUB3, VPS26A, IMPDH2, CCT8, RPL11, CPSF7, EIF3F, STRN, UBAP2L,
EPRS1, SGPL1, SCML4, IARS1, HNRNPM, ATP1B3, SPOUT1, TUBA4A, ARFGEF1, OXSR1, SLC4A1AP, ETF1, ARFGAP2, CTTNBP2NL, DPH2, SNRPE, EPB41L5, VASP, LYAR, VPS45, DARS1, PFDN2, EIF4A3, SAR1A, SRP14,
EIF3I, CCT3, GPN1, FBL, SMU1, UTP14A, TACSTD2, PSMD11, CS, CCT5, RPS2, PCMTD1, ESYT1, EEF1G, GAPDH, AAR2, DIAPH1, PSMC3, RPS16, RPL7A, AIMP1, PPP2R1A, HSP90B1, IQGAP1, RBM39,
SF3B6, SF3A1, TRIM27, SACK1D, HSPA5, PCBP1, EIF3E, DDX47, SEPTIN2, NDRG1, MYL12B, ENAH, MAD1L1, U2AF1, PPIB, SF3A3, ZC3H15, PRPF19, RFC5, HSP90AB1, HNRNPU, RPS5, TNPO1, RAB7A, DDX3X,
UBC, RBSN, PCMT1, RUVBL1, TRIP13, API5, RUVBL2, DCD, PKM, PRDX6, ALDOA, TXN, RARS1, FIP1L1, UGDH, AP1M2, PSMC2, AP3S1, NHERF2, LRRC59, CTTN, PSMC5, ANXA2, HNRNPD, EDC3,
RBM14, DDX19A, HNRNPAB, HSPD1, ZNF598, HMMR, RBMX, RPS23, CAPZB, U2AF2, POLR1C, CSNK1A1, HNRNPA2B1, NACA, NPM1, NUCLEOLIN, CORO1C, RPS25, NIBAN2, CSE1L, RPS29, EEF1D, ASS1, ENO1, SLC7A5,
RFC4, SF3B1, ATF7IP, DDX39A, FUS, EIF2S2, ZC3H8, TUBB, RPS4X, SSUH2, RACK1, KIF2B, CCT6A, MAP7, RNH1, TPI1, RFC3, HNRNPA1, PSMD14, NELFB, RPAP2, RPL12P38, PHGDH, TRIM21, FIS1,
FRG1, PPP2CB, TUBA1B, MOB1A, PCBP2, DDB1, SEPTIN7, HNRNPK, POLDIP3, HNRNPH3, TAB1, SART1, RTCB, ATP13A1, DNM2, PA2G4, PABPC1, SERBP1, C4B, MATR3, CCAR1
